Organism: Homo sapiens
Source: ChEA3 tissue library, breast
Content: genes co-expressed with the factor in samples of this tissue

Co-expressed genes (300):
ALG10, ARMC8, MBNL3, MED12L, DCP2, DCUN1D1, RP11-206L10.8, ELOVL7, H2BC9, PPM1A, STX17, ATE1, TRAPPC6B, STYX, EXOC6, LRRC37A16P, ATAD2B, ZNF367, BLOC1S5, SCYL2, DCLRE1A, H2AC8, ARID2, VPS8, PRUNE1,
MOB1A, SAXO6, C3orf38, GET1, PPM1L, VAMP7, BARD1, ZBTB14, OPA1, VEPH1, PLA2G12A, KIF2A, MLH3, PARPBP, CHURC1, ZBTB34, LIN54, ALG10B, H2BC7, ZBED6, RCHY1, ACER2, RO60, TRIQK, RRM2P3,
NEDD1, POC1B-GALNT4, GSTA6P, NEK4, CGRRF1, TMED8, SSX2IP, KIAA1586, LRBA, NCOA4, LYSMD3, RAB37, GP5, IQCH, CCT6A2P, RGS6, PPP6R3, RAB27B, XK, TLK1, CTD-2021K4.1, GFI1B, ARMC3, EFCAB13, IDE,
RP11-478C6.6, TRBV28, RAB11A, NXT2, MPHOSPH9, KLHL28, RSPH14, NAT8B, NCBP2L, MORC1, ZNF625, SENP1, GCSAML, STXBP3, SCGB1C1, PBLD, BEND2, TXNL4B, MPZL3, H3C10, TTC5, LINC00674, CFAP161, RP11-544M22.13, LRRC37A6P,
H1-6, ZNF525, SLF1, RP11-578F21.9, ZMYND12, RP11-550F7.1, RNF212B, NT5C3A, PGBD4P1, SH3BGRL2, ACCSL, SHOC2, PTP4A2P2, SLFN14, LY6G6F, RP11-142C4.5, FGFR1OP2, MED13, MTRNR2L7, RP3-370M22.8, ZNF30, CRBN, MFSD2B, ZBTB26, PPBPP2,
ZNF778, CABP5, TRIM40, SEC14L5, ZNF81, ZC3H11B, GLYATL1P2, GP6, MPIG6B, EFHC2, NT5C3AP1, H2AC6, CCDC7, SUSD1, CXCR2P1, GNG8, ERCC6L2, TMX1, CAND1, RP5-1055C14.6, ANAPC5, CNST, HBQ1, H4C15, MPL,
CMTM5, CMTM2, LYPLAL1, ALOX12, IPO11, ANKRD55, BRIP1, PTCRA, PDCD10, SCLT1, KCNRG, SPX, CLEC1B, RAB4A, PLEKHA8P1, XXBAC-BPG32J3.20, PPBP, RP11-1180F24.1, TREML1, RARRES2P4, TMOD3, AC007906.1, CGGBP1, RC3H2, P2RY12,
ZNF28, H2BC6, H3P16, AC006116.27, LY6G6E, H2BC16P, GLYATL1P1, ACRBP, STK26, PF4, FANCM, TAGLN2P1, ZNF624, SKA2, LY6G6D, AQP10, IQUB, SVIP, GP9, PXT1, TM6SF1, H2BC21, SPANXN4, WHAMMP2, ARPP19,
PRIMPOL, SECISBP2, GP1BA, RP5-1021I20.4, ERI2, HEMGN, TRBV7-5, ZFAND1, MFSD1, GCOM1, TTC33, GATA1, WWOX, BRCA2, H2BC12L, AF146191.1, GSKIP, STRN3, H4C10P, PADI4, PKHD1L1, EAF1, DAMA-236L13.19, ZBTB6, FYTTD1,
GRAP2, TMEM106C, C2orf68, AGBL5, USP37, AL078584.1, MFAP3L, SETD9, STAU2, FAM30B, RP11-719K4.7, SNAP23, SCGB1C2, ADAT1, RP1-34B20.21, ASS1P1, EMC3, H1-12P, CEP44, TBPL1, SNCA, RP11-142C4.4, PIP4K2A, WDR44, ARB2A,
USP15, PF4V1, ELF1, PARG, SLC9A2, SMPD4P1, ZNF680, TRPC2, RGS18, AC006116.22, BANK1, PCGF5, RANBP17, H2BC4, ENPP7P10, ENKUR, DAPP1, ANKDD1B, MFSD11, NT5M, STAG1, OR8D1, MPP7, TRAPPC3L, ACSBG1,
ERLN, P2RX1, C6orf62, ZNF138, DRC7, E2F6P4, BET1, DDX11L10, CCDC175, HSDL1, CTD-3092A11.3, TRPM7, H2BC15, DDX11L2, BRWD1, SMIM5, TNFSF4, PAIP2, HAT1, AC093616.4, DDX11L9, MEIS1, NFE2, FAM81B, BEX3

Transcription factor: ZNF718 (zinc finger protein 718)
